Gene set: hsa-miR-4735-5p
Species: Homo sapiens
Database: Harmonizome dataset TargetScan Predicted Nonconserved microRNA Targets
Link: http://www.targetscan.org/cgi-bin/targetscan/vert_70/targetscan.cgi?mirg=hsa-miR-4735-5p
Set type: microRNA
Association: target gene-microRNA associations predicted using nonconserved miRNA seed sequences
Measurement: association by computational motif search

Genes (585):
ACOX2, CARF, LAMTOR3, AHR, MAGEB3, AQP4, PRAMEF1, TMEM196, PKDCC, HLA-G, RAB6C, KLHL7, DDX60L, UACA, KLHL9, GBA3, FNDC3A, ZNF519, MTREX, NAALAD2, COXFA4L3, PAICS, RAB6D, CFHR3, PECR,
OVOL1, MEFV, ZDHHC15, PHAX, CNGA1, ZNF430, ARL4D, TADA1, NCK1, SEC24B, MAN1A1, MS4A4A, ZNF708, SELENON, SYNE2, MYOT, RECQL, SLC17A8, CER1, GPBP1L1, DNAAF6, DLC1, HESX1, SLC10A7, LOC100505549,
CD40, DDI1, CARD8, CD99, TOGARAM1, FAM151B, NGLY1, PTPRC, KIAA0825, MIER1, ALKAL1, MDC1, MASTL, CUL4A, SLC5A10, NT5C3A, PLA2R1, RDH11, MTMR7, HTR2A, FDX1, FGD6, CNP, ALDH18A1, MYOZ2,
SIX1, DNAJB9, RAB18, HNF4G, WDPCP, ARHGEF33, IL5, PTBP3, ALG13, MIS18BP1, RB1, RBMXL3, CCN6, CYRIB, SELENOP, CRB3, NUDT15, VBP1, PSMC6, ASB8, EED, LRRN1, SIRT5, ZNF596, IGF1,
GPR34, HNMT, TCHH, COMMD6, ALG2, ADD2, HUS1, APOBEC3G, ATXN3L, TRIM5, TRIM73, HLA-A, FBXO28, AUH, XCL1, TRIM74, NTS, SLC16A7, SEPTIN6, ATOSA, NSUN6, LCA5, KERA, NFYB, SLMAP,
EBAG9, ARAP2, SKA2, BLOC1S6, ECHDC2, FAM9C, MEST, GLRA4, TRAPPC6B, SLC25A31, GATC, STXBP5, GPATCH4, B4GALT6, TTBK2, C6orf62, SOX2, ZNF639, USP33, KIF3A, WBP4, SULT2A1, CDC50A, LRCH1, SLC35D2,
IL10, KRTAP4-6, OPN3, ZNF396, HIVEP1, ARRDC4, GCA, MGME1, TMEM98, IFNA8, MMP20, ENKUR, GABRG2, SCG5, MTHFS, RHBDL2, KRTAP26-1, SLC20A1, SLC36A3, ABHD3, MCF2, RRM2B, AGBL5, DNMT3A, TRPC1,
DSG1, MARCHF5, NIFK, CBR4, PIK3CG, LYRM7, ADSS2, CFAP299, CTBS, PHYKPL, SPOPL, RAD54B, SERPINI2, ACTL6A, ST20-MTHFS, NRIP1, TSLP, PKHD1L1, FBXO25, PRICKLE1, VCPIP1, PRIMPOL, LOC100507462, COQ7, TASOR2,
VWA3B, PAPOLB, RNF115, RIPOR3, IL1A, LYSMD4, PDS5A, ENDOU, SPATA31D4, SPATA31D3, SNRPB2, ANKRD6, QKI, PPP4R4, SLC44A5, SAV1, CYP2U1, DNAH5, ZNF619, MCCC2, ZNF107, CNTNAP4, ELK3, MTHFD2L, VTA1,
ZNF611, TERF2IP, PPDPFL, MYSM1, TYW2, VPS26A, DBF4, CASP6, SCAPER, DCDC1, RAD51C, ITGB8, SEPHS2, IFT27, ZSCAN31, SFR1, LMOD3, WBP2NL, HMCN1, TMEM242, RNGTT, OXR1, OMD, BEX4, GPC5,
RIC3, MSANTD3, IL31RA, CTH, TTC3, SEC14L2, CCDC174, ARHGAP42, PI15, ADH4, HNRNPA2B1, AASDHPPT, HBP1, ETV3, TLL1, IRAG2, PTGS2, PCDH7, APEH, WAPL, PJA2, SNRPGP15, GDAP2, CASP3, SHC4,
NETO1, MAGEE2, DCAF4L2, CD164, ANO1, C1orf141, CCNE2, NKX3-1, ANKRD39, ARF4, FUBP3, SPARC, CAPN7, RALB, NTM, DNAJB7, SNRPG, PUS7, MAP3K21, CD46, PCDH20, ATP5F1A, GLYATL2, BBS10, ERICH3,
BDP1, BNIP2, CIP2A, TRMT5, TMEM232, KCNIP4, RAB21, ARPIN, FKTN, STMP1, OLFM1, DIAPH2, MAP1B, PDS5B, SSX2IP, PLEKHA2, EOMES, SNAP23, PDX1, ARSL, FAM76B, TRDN, C1QTNF2, ATP2C1, GOLT1B,
ZNF670, ZNF382, GK, MAL2, PURA, SEC22B, REEP5, ARL6IP5, SYTL2, MSL3, OSTF1, GTPBP10, PAPSS2, C1QTNF3, CHAMP1, TERB2, ARHGAP12, ZNF143, SLC35A3, SLC6A15, PDLIM5, GNPNAT1, TBC1D16, CSTF2T, PCDH11X,
HCFC2, CASP8, SDHD, ACSL4, SLC33A1, PCDH11Y, C7orf57, EOLA2, ATAD2B, HCCS, ACVR1C, RASSF8, WDR72, SMIM10, SMIM15, HERC3, DTWD2, CENPQ, CAPZA2, THAP1, FRYL, TMEM135, REST, CNOT6L, KMT5B,
TSNAX, HSD17B12, COL21A1, ST8SIA1, FAM204A, CENPO, ZNF829, UQCRHL, TRMT10A, DENND2C, LTN1, ADAM18, NR1D2, SLFN11, FLG2, MRGPRX2, NDUFS1, ROBO4, PHKA1, MTFR1, RBM12B, GDA, CDC6, AFDN, IL23R,
SQLE, PARG, CEP104, BMX, GOLGA4, NEK2, SPPL3, TDRKH, ZNF229, SCP2, HBS1L, CCDC47, PCDH15, C1orf185, BCCIP, CD59, ARID1B, SRPX, KRTAP1-1, TMEM68, TMOD3, ELOVL4, OR2C3, TRHDE, SELENOF,
FKBP5, MMP16, LARP1B, RNFT1, N4BP2L2, IL15, ZSCAN12, IFNL2, RBM44, EFCAB5, COG6, LLGL2, TDP1, TRIM56, CDKL2, TWSG1, PPHLN1, FERMT2, RIMKLB, CSTF1, PCGF6, VCL, GRM1, THEMIS, CREBL2,
CLLU1, VEPH1, ZNF492, RNF7, PDE6G, C14orf39, LATS2, GAD1, HMGN2, BRCA2, GRM8, SLFN5, SLC30A1, LILRB5, TRIM13, TNFRSF9, ZNF483, UBE2B, MIER3, TBC1D9, KANSL1L, YAF2, AMZ1, PRR23A, LSM1,
ILDR1, RNF125, SERPINA10, CNOT7, TRIM36, CYTIP, RPAP3, RGS13, DIO1, NUP98, RALYL, CDK1, CLYBL, PAQR3, NOTCH2, XIAP, MED23, POU4F2, MIS18A, CROT, ASPH, CCDC198, SP100, RAB8B, SPOCK1,
CPE, FGF7, MARS2, PDCD4, AGPS, INIP, GNRHR, XKR9, FAM177A1, NNT, SELENOV, CD200R1, FOXA1, FHL5, SGPP1, NPY1R, SRGAP2, S1PR3, RBL2, ELAC1, PCDH17, TAF1D, SLC35A5, ZNF429, COQ2,
ERBIN, SECISBP2L, PIGR, MBOAT2, MRPL42, WDR89, MATCAP2, MSX2, LY75, CUL4B, UTP11, SLITRK4, ST8SIA4, PLCB1, RFC1, CACNB2, PPIL1, SRI, DCAF10, RNF11, ADGRL3, HRG, EIF4E, PHF20L1, ADGRF3,
LARS1, POLR3A, NFX1, UBR3, DIDO1, GATM, PANK2, PCBD2, OLFM4, LPAR1, CHORDC1, IRS2, COX15, CNTN3, CCNYL1, ESS2, LUZP2, DPY19L1, PPM1B, IL18, CDK13, CRBN, MTUS1, CXADR, RAB40A,
ADAMTS8, MIPOL1, GABRP, SI, FAAH2, PGGT1B, FBXO34, NSUN3, TMT1A, FOXE1
